Organism: Danio rerio
Source: Alliance of Genome Resources disease annotations
Evidence codes: IEA electronic annotation

Associated genes (1):
- ift74 (intraflagellar transport 74): implicated via orthology, IEA based on IFT74 (Hsa)

Disease: spermatogenic failure 58
A spermatogenic failure characterized by multiple morphologic abnormalities of the flagella and immotile or severely reduced progressive motility of sperm that has material basis in homozygous or compound heterozygous mutation in the IFT74 gene on chromosome 9p21.2.
Identifier: DOID:0112352
Synonyms: MMAF; MULTIPLE MORPHOLOGICAL ANOMALIES OF SPERM FLAGELLA; SPGF58
Parent terms: is a autosomal recessive disease; is a spermatogenic failure
